Organism: Caenorhabditis elegans
Source: Gene Ontology annotations
Aspect: biological process
Evidence codes: IDA direct assay

Genes annotated directly (1):
- cat-1 (Major facilitator superfamily (MFS) profile domain-containing protein): involved in, IDA PMID:9870940

GO term: octopamine loading into synaptic vesicle
The active transport of octopamine neurotransmitters into a synaptic vesicle.
Identifier: GO:0160312
Parent terms: is a aminergic neurotransmitter loading into synaptic vesicle; is a octopamine transport
